FAR/SIP/STRIPAK complex
Dictyostelium discoideum, Gene Ontology annotations

A conserved protein phosphatase type 2A complex which contains a protein phosphatase type 2A, a protein phosphatase regulatory subunit, a striatin, an FHA domain protein and other subunits (at least six proteins). In fission yeast this complex negatively regulate the septation initiation network at the spindle pole body.

Identifier: GO:0090443
Synonyms: SIN inhibitory phosphatase (SIP) complex; SIN inhibitory phosphatase complex; SIP complex; striatin interacting phosphatase and kinase complex
Parent terms: is a protein-containing complex
Aspect: cellular component
Evidence codes: IBA biological aspect of ancestor

Genes annotated directly (3):
- fam40 (FAM40 family protein): part of, IBA
- strn (WD40 repeat-containing protein): part of, IBA
- DDB_G0283187 (protein phosphatase): part of, IBA
